catalytic activity
Mus musculus, Gene Ontology annotations

Catalysis of a biochemical reaction at physiological temperatures. In biologically catalyzed reactions, the reactants are known as substrates, and the catalysts are naturally occurring macromolecular substances known as enzymes. Enzymes possess specific binding sites for substrates, and are usually composed wholly or largely of protein, but RNA that has catalytic activity (ribozyme) is often also regarded as enzymatic.

Identifier: GO:0003824
Synonyms: enzyme activity
Parent terms: is a molecular_function
Child terms with annotated genes: cyclase activity (24); oxidoreductase activity (759); transferase activity (2227); hydrolase activity (2365); lyase activity (192); isomerase activity (413); ligase activity (163); demethylase activity (47); peptidoglycan muralytic activity (15); catalytic activity, acting on a protein (2343); catalytic activity, acting on a nucleic acid (664); deacylase activity (100); non-ribosomal peptide synthetase activity (1)
Aspect: molecular function
Further genes annotated only to more specific terms: 5451
Evidence codes: IDA direct assay; IEA electronic annotation; ISO sequence orthology; ISS sequence or structural similarity; NAS non-traceable author statement

Genes annotated directly (9):
- Ogt (O-linked N-acetylglucosamine (GlcNAc) transferase (UDP-N-acetylglucosamine:polypeptide-N-acetylglucosaminyl transferase)): enables, ISS PMID:9083067
- Rdh7 (retinol dehydrogenase 7): enables, ISS PMID:10876094
- Gnpat (glyceronephosphate O-acyltransferase): enables, IDA PMID:10456321
- Dctn6 (dynactin 6): enables, NAS PMID:10318868
- Capn3 (calpain 3): enables, ISS; IEA; ISO
- Gla (galactosidase, alpha): enables, ISS; ISO
- Gne (glucosamine (UDP-N-acetyl)-2-epimerase/N-acetylmannosamine kinase): enables, ISS PMID:10103025
- Tgm3 (transglutaminase 3, E polypeptide): enables, IEA; ISO; ISS PMID:8099584
- Phyh (phytanoyl-CoA hydroxylase): enables, IDA PMID:9326939; IEA

Genes annotated directly: enables, IEA (188):
Auh Aldh18a1 Ldha Mtarc1 Fen1 Ephx3 Srm Gatb Tdp2 Ech1 Ckmt2 Hal Qrsl1 Cdkal1 Ephx4 Mdh1 Pgam1 Aptx Mdh1b Pld3 Mthfd1 Pnp2 Mtap Gart Rsad2
Fah Apex2 Eepd1 Pcyt2 Ephx1 Hint2 Mbd4 Gstz1 Nmnat2 Pfkfb2 Sugct Hadha Ehhadh Rabggtb Ldhal6b Uevld Suclg1 Ogg1 Ldhb Pcyt1a Got1 Fahd1 Exo1 Ptpn20 Gclc
Pcx Azin1 Pbld1 Ckmt1 Nmnat1 Pld4 Mthfd2l Epha10 Rcl1 Sucla2 Upp1 Trp53rkb Pde12 Mpg Smpd2 Smpd3 Cpt1c Ppme1 Bcat1 Ckm Echdc1 Oplah Hpgds Tyw1 Moxd1
Cnot6 Riok3 Ckb Rtca Lias Amy2a5 Glul Ftcd Angel2 Abhd8 Clybl Pfkfb1 D2hgdh Pnp Echs1 Asl Mocos Aldh1l1 Riok1 Ldc1 Echdc2 Pld2 Mocs1 Dnase1l2 Hint3
Oxnad1 Fh1 Mmut Crppa Hint1 Plaat3 Agps Bpgm Cdk5rap1 Rad54l2 Pbld2 Dhx37 Pcyt1b Lgsn Mthfd2 Odc1 Gbe1 Hacl2 Riok2 Got2 Bcat2 Ldhc Fntb Apex1 Mtarc2
Acly Pgam2 Qtgal Degs2 Spo11 Pld1 Suclg2 Amacr Pam Abhd11 Mgmt Adsl Nmnat3 Dnase1l3 Dnase1l1 Fhit Hmgcll1 Abhd6 Pfkfb4 Angel1 Pfkfb3 Eci1 Mdh2 Ldhd Ppcdc
Mutyh Rsad1 Pld5 Impdh1 Mest Upp2 Fahd2a Cnot6l Aldh1l2 Plaat5 Nthl1 Impdh2 Coasy Pgs1 Dnase1 Elp3 Noct Pld6 Dbh Amy1 Hacl1 Ephx2 Tat Pgghg Gmpr
Moxd2 Pggt1b Degs1l Azin2 Tigar Ercc5 Hmgcl Rngtt Gen1 Flad1 Degs1 Gmpr2 Usp15
